Set: Lung NCI-H522 BTO:0003536 P0001563
Species: Homo sapiens
Database: Enrichr library ProteomicsDB 2020
Set type: proteins with high abundance in a cell line or tissue by mass spectrometry
Resource: https://www.proteomicsdb.org/

Genes (362):
ACAD10, ACADVL, ACAT1, ACO2, ACOT1, ACOT13, ACOT2, ACOT7, ACOT9, ACOX1, ACP2, ACTBL2, ACTG1, ADAT1, ADH6, AGPS, AHDC1, AIFM1, AKT2, ALDH18A1, ALDH1A1, ALDH5A1, ALDH7A1, ALG12, ANP32A,
ANP32E, ANXA1, ARB2A, ARHGAP39, ARL15, ARL2, ARMC10, AS3MT, ASPDH, ATIC, ATP10D, ATP6V0D2, B3GAT3, BARD1, BCAM, BCOR, BPHL, BRPF3, BTN2A1, C8orf82, C9orf43, CACYBP, CADM1, CAMLG, CAND2,
CAP2, CASZ1, CBFA2T2, CCNK, CDK4, CHPF2, CHST14, CNP, COL14A1, COL5A2, COX20, COX5B, CPNE2, CPT1A, CPT2, CRAT, CREG1, CRMP1, CS, CSPP1, CTPS2, CUTA, CYB5B, CYB5R3, CYCS,
DARS2, DCAKD, DDAH2, DECR2, DEPTOR, DLD, DPYSL4, ECH1, ECHS1, ECI1, ECI2, EI24, EIF4E3, EMP3, EPC1, EPDR1, EPHX1, ERCC6, ETFA, ETHE1, EVI5, EXT2, FAAP100, FAHD1, FBXL20,
FBXO11, FCER1G, FILIP1L, FKBP10, FKBP9, FXN, G6PC3, GAA, GALNT4, GBA1, GDPD1, GLO1, GLRX2, GLRX5, GLUD1, GNAS, GNB1, GNPAT, GPX8, GSTP1, GTF2IRD1, HACD3, HADH, HADHA, HAPLN1,
HARS2, HCCS, HEXB, HEXIM1, HGFAC, HIBADH, HIGD1A, HMGB3, HMOX2, HSD17B10, HSD17B12, HSPA9, HSPD1, IARS2, IDH2, IER3IP1, ING5, ISCA1, ITGAV, ITGB8, KBTBD2, KDM1B, KDM6A, KHDRBS1, KIF23,
KPNB1, LARP6, LATS1, LETM1, LIN7C, LMAN2, LMAN2L, LMTK2, LRPPRC, LRRC59, LSM5, LYST, MACF1, MAGOH, MANSC1, MANSC4, MARCHF5, MDH1, MDH2, METAP2, MGST3, MIMS2, MINPP1, MMUT, MOB1A,
MOGS, MPDU1, MPV17L2, MRC2, MSH5, MT-CO2, MTAP, MTCH1, MTCH2, MTG1, MTHFD1L, MTHFD2, MTX1, MTX3, MXRA7, MYO19, NARF, NAXE, NCEH1, NDEL1, NEB, NENF, NFU1, NIPSNAP1, NIPSNAP2,
NLN, NME3, NONO, NPEPPS, NRM, NSDHL, NSMCE2, NSUN6, NT5C2, NT5DC2, NUDT21, OAT, OCLN, OSTC, OTUB1, OXNAD1, PAFAH1B2, PAFAH1B3, PARK7, PARP16, PCYOX1, PDGFRB, PDIA4, PECR, PEX13,
PFN2, PGD, PHF12, PHF21A, PHYH, PITRM1, PLA2G15, PLP2, PLXNA2, PLXNB1, POLI, PON2, POP1, PPA1, PPCS, PPDPF, PPIL1, PPIL3, PPME1, PPOX, PPT1, PRAF2, PRDX3, PRDX5, PRKAG2,
PRKDC, PROX1, PRPSAP1, PSME3, PSPC1, PTAR1, PTK7, PTPRF, PTPRS, PTRH2, PVR, PYCR2, RAB11A, RAB23, RAB5C, RAB6A, RAC3, RBP1, RDH10, RDH14, REST, RGL2, RHOT2, RIN2, RLF,
RMND1, RRAS, SCCPDH, SEMA4C, SENP6, SEPTIN2, SEPTIN3, SETD1B, SFPQ, SFXN1, SHPRH, SIK2, SIRT3, SIRT5, SKIC8, SLC25A11, SLC25A22, SLC25A29, SLC25A6, SLC30A6, SLC35F2, SMPD1, SMPD4, SNX12, SNX14,
SREBF2, SSBP1, SSR4, STARD13, STIP1, SUMO1, SUMO2, SUOX, SWAP70, SYNE1, SYNGR1, TAB3, TACO1, TBC1D8B, TBX3, TENM3, THAP2, TIMCC, TIMM13, TIMM8A, TM7SF2, TMEM14C, TMT1B, TNRC6C, TOMM20,
TOMM22, TOMM40, TOMM6, TOR3A, TP53I3, TPCN1, TPM3, TPP1, TPR, TRAP1, TRAPPC6A, TRERF1, TRIM3, TSPAN13, TTC21B, TTC28, TTC31, TUBB3, TYSND1, UBA1, UBE2B, UBE3B, UBR3, UCHL1, USP40,
VAT1, VDAC1, VDAC2, VDAC3, VMA21, VMP1, XRCC5, XRCC6, YARS2, ZBTB2, ZFAND3, ZFTRAF1
